Disease: iminoglycinuria
Species: Caenorhabditis elegans
Database: Alliance of Genome Resources disease annotations
Description: A renal tubular transport disease characterized by impaired renal tube reabsorption of proline, hydroxyproline and glycine and elevated urine levels of the imino acids and glycine that has material basis in homozygous mutation in SLC36A2 on chromosome 5q33.1 combined with either heterozygous mutation in SLC6A20 gene on chromosome 3p21.31 or homozygous mutation in SLC6A19 on chromosome 5p15.33.
Identifier: DOID:0112265
Parent terms: is a digenic disease; is a renal tubular transport disease
Evidence codes: IEA electronic annotation

Associated genes (6):
- slc-36.5 (Amino acid transporter transmembrane domain-containing protein): implicated via orthology, IEA based on SLC36A2 (Hsa)
- slc-36.1 (Amino acid transporter transmembrane domain-containing protein): implicated via orthology, IEA based on SLC36A2 (Hsa)
- slc-36.4 (Amino acid transporter transmembrane domain-containing protein): implicated via orthology, IEA based on SLC36A2 (Hsa)
- slc-36.3 (Amino acid transporter transmembrane domain-containing protein): implicated via orthology, IEA based on SLC36A2 (Hsa)
- skat-1 (putative amino acid transporter skat-1): implicated via orthology, IEA based on SLC36A2 (Hsa)
- slc-36.2 (Amino acid transporter transmembrane domain-containing protein): implicated via orthology, IEA based on SLC36A2 (Hsa)
